Disease: Self-Limited Delayed Puberty
Species: Homo sapiens
Database: Rat Genome Database disease ontology annotations
Description: This is a disease characterized by delayed development of Tanner stage G2 accompanied by low serum gonadotropins. Affected individuals experience spontaneous attainment of Tanner stage G4 by 18 years of age, with normalization of gonadotropins, which excludes a diagnosis of hypogonadotropic hypogonadism.
Identifier: DOID:9005231
Synonyms: CONSTITUTIONAL DELAY OF PUBERTY; DPSL; LGR4-RELATED CONDITION
Parent terms: is a Delayed Puberty
Evidence codes: IAGP association of genotype and phenotype

Genes annotated directly (2):
- LGR4 (leucine rich repeat containing G protein-coupled receptor 4): IAGP from ClinVar | susceptibility, IAGP from OMIM
- SEMA6A (semaphorin 6A): IAGP from ClinVar
